Relations of Homo sapiens CER1 in curated interaction databases, through Pathway Commons

CER1 interacts with ADA (BioGRID) [PMID 33961781]; ADAMTS1 (BioGRID) [PMID 26186194]; CAMK1 (BioGRID) [PMID 26186194, 33961781]; CRYAA (BioGRID) [PMID 24453475]; FN1 (IntAct/BioGRID) [PMID 26186194, 28514442, 33961781]; GTPBP1 (BioGRID) [PMID 26186194]; HLA-DRA (BioGRID) [PMID 33961781]; HSPA13 (BioGRID) [PMID 33961781]; HSPA1A (BioGRID) [PMID 26186194, 28514442, 33961781]; HSPA1B (BioGRID) [PMID 26186194, 28514442, 33961781]; HSPA7 (BioGRID) [PMID 26186194, 28514442, 33961781]; KLHL15 (IntAct/BioGRID) [PMID 26186194, 28514442, 33961781]; MRC2 (IntAct/BioGRID) [PMID 28514442]; NGLY1 (BioGRID) [PMID 33961781]; POTEF (IntAct/BioGRID) [PMID 26186194, 28514442, 33961781]; PPM1A (IntAct/BioGRID) [PMID 26186194, 28514442, 33961781]; TUBB8 (BioGRID) [PMID 26186194]; VHL (IntAct/BioGRID) [PMID 26186194, 28514442].